Organism: Sus scrofa
Source: Gene Ontology annotations
Aspect: molecular function
Evidence codes: ISS sequence or structural similarity

Genes annotated directly (1):
- SLC52A2 (solute carrier family 52 member 2): enables, ISS

GO term: 4-hydroxybutyrate receptor activity
Combining with 4-hydroxybutyrte to initiate a change in cell activity.
Identifier: GO:0062124
Synonyms: gamma-hydroxybutyrate receptor activity
Parent terms: is a signaling receptor activity
